Compounds and their targets, DGIdb
Organism: Homo sapiens

TCMDC-123747: EHMT2 (DTC); TAAR1 (DTC)
SJ000112483: EHMT2 (DTC); THRB (DTC)
NOLATREXED: EHMT2 (DTC); TYMS (inhibitor; ChEMBL)
SJ000160630: EHMT2 (DTC); UBE2N (DTC); ATXN2 (DTC)
CYSTEINE: EHMT2 (DTC); VDR (DTC)
U-74389G MALEATE: EHMT2 (DTC); VDR (DTC)
DECYLUBIQUINONE: EHMT2 (DTC); VDR (DTC)
TINORIDINE: EHMT2 (DTC); VDR (DTC)
GNF-PF-4384: EHMT2 (DTC); VDR (DTC); POLI (DTC)
PHENINDIONE: EHMT2 (DTC); VKORC1 (inhibitor; ChEMBL, GuideToPharmacology, TEND, TTD, TdgClinicalTrial)
BRD9539: EHMT2 (inhibitor; GuideToPharmacology)
UNC0321: EHMT2 (inhibitor; GuideToPharmacology)
TCMDC-123956: EIF2AK1 (DTC)
COMPOUND 27 [PMID: 19854648]: EIF2AK1 (inhibitor; GuideToPharmacology)
RICIN: EIF2AK2 (NCI); XDH (NCI)
PKR INHIBITOR: EIF2AK2 (inhibitor; GuideToPharmacology)
INDIRUBIN DERIVATIVE E804: EIF2AK2 (inhibitor; GuideToPharmacology)
Indoline derivative 8: EIF2AK3 (TTD)
Phenylpyrrolidinone derivative 5: EIF2AK3 (TTD)
Tricyclic isoxazoloquinazoline derivative 1: EIF2AK3 (TTD)
Indoline derivative 10: EIF2AK3 (TTD)
Indoline derivative 9: EIF2AK3 (TTD)
Indoline derivative 11: EIF2AK3 (TTD)
Indoline derivative 7: EIF2AK3 (TTD)
Phenylpyrrolidinone derivative 1: EIF2AK3 (TTD)
Phenylpyrrolidinone derivative 4: EIF2AK3 (TTD)
Indoline derivative 3: EIF2AK3 (TTD)
Indoline derivative 6: EIF2AK3 (TTD)
Phenylpyrrolidinone derivative 2: EIF2AK3 (TTD)
Phenylpyrrolidinone derivative 3: EIF2AK3 (TTD)
Indoline derivative 2: EIF2AK3 (TTD)
GSK2606414: EIF2AK3 (inhibitor; DTC, GuideToPharmacology); MYLK2 (inhibitor; GuideToPharmacology)
GSK2656157: EIF2AK3 (inhibitor; GuideToPharmacology)
COMPOUND A127 [WO2013110309]: EIF2AK4 (inhibitor; GuideToPharmacology)
COMPOUND 39 [PMID: 36127295]: EIF2AK4 (inhibitor; GuideToPharmacology)
SILVESTROL: EIF4A1 (DTC)
HIPPURISTANOL: EIF4A1 (DTC)
LY2275796: EIF4E (TdgClinicalTrial)
ISIS-EIF4ERX: EIF4E (inhibitor; CancerCommons)
GNF-PF-4618: EIF4H (DTC); PABPC1 (DTC)
